Gene list: RL
Species: Homo sapiens
Database: Harmonizome dataset COSMIC Cell Line Gene CNV Profiles
Set type: cell line
Association: gene-cell line associations by copy number variation of gene across cell lines
Measurement: copy number variation by microarray

High copy number (32):
- CTAGE11P (CTAGE family member 11, pseudogene)
- TBC1D4 (TBC1 domain family member 4)
- KLF12 (KLF transcription factor 12)
- DZIP1 (DAZ interacting zinc finger protein 1)
- SOX21 (SRY-box transcription factor 21)
- CLDN10 (claudin 10)
- DNAJC3 (DnaJ heat shock protein family (Hsp40) member C3)
- ABCC4 (ATP binding cassette subfamily C member 4 (PEL blood group))
- GPC5-AS1 (GPC5 antisense RNA 1)
- LINC00410 (long independently transcribed non-coding RNA 410)
- LINC00379 (long independently transcribed non-coding RNA 379)
- MIR17HG (miR-17-92a-1 cluster host gene)
- MIR19B1 (microRNA 19b-1)
- GPC5 (glypican 5)
- SLITRK6 (SLIT and NTRK like family member 6)
- OR7E156P (olfactory receptor family 7 subfamily E member 156 pseudogene)
- LINC00351 (long independently transcribed non-coding RNA 351)
- LOC647264 (keratin-associated protein 21-1)
- PCDH9 (protocadherin 9)
- LINC00433 (long independently transcribed non-coding RNA 433)
- LINC00353 (long independently transcribed non-coding RNA 353)
- SLITRK5 (SLIT and NTRK like family member 5)
- MIR4500HG (MIR4500 host gene)
- MIR4500 (microRNA 4500)
- GPC6-AS2 (GPC6 antisense RNA 2)
- CLDN10-AS1 (CLDN10 antisense RNA 1)
- GPR180 (G protein-coupled receptor 180)
- DCT (dopachrome tautomerase)
- TGDS (TDP-glucose 4,6-dehydratase)
- LINC00559 (long independently transcribed non-coding RNA 559)
- MIR622 (microRNA 622)
- GPC6 (glypican 6)

Low copy number (4):
CLYBL, ZIC5, ZIC2, PCCA
